# reproductive system development

Organism: Macaca mulatta
Source: Gene Ontology annotations
Aspect: biological process
Evidence codes: IEA electronic annotation

The progression of the reproductive system over time from its formation to the mature structure. The reproductive system consists of the organs that function in reproduction.

Genes annotated directly (1):
- DNAAF11 (dynein axonemal assembly factor 11): involved in, IEA

Further genes annotated to more specific terms (94):
TGFB2, ZFP42, GATA1, CGB8, TFAP2C, C18H18orf63, LOC713632, SALL1, ING2, WNT4, A0A1D5QP04, WT1, PTPN11, PSAP, LOC709999, ADAM18, LOC711440, WNT2B, NR5A1, LHCGR, SIX4, ADAM20, SRD5A2, RARA, LOC114679594,
TNFAIP6, WNT5A, SRD5A1, COL9A3, NUP107, CYP19A1, EIF2B2, EIF2B4, IRX5, LRP2, ADAM30, FSHB, ACE, ADAM29, ADAM2, GATA4, SOX9, TEX19, TIFAB, NEUROG1, AKAP8, LOC713573, GJA1, FGF9, NR0B1,
STRA6, NKX3-1, INHBA, U2AF1L4, ADAM21, ZNF830, FGF8, NR2F2, BMPR1B, CCDC182, KIT, GATA3, CHD7, EIF2B5, WNT7A, CEBPB, CRIP1, PKD1, NRIP1, TBX3, LHX1, HYAL3, AMH, NPPC, LHB,
LSM14B, REN, NIPBL, A0A5F7ZIX6, NPR2, SLIT2, SOD1, LOC114674119, QSOX2, RBP4, ADGRG1, FOXF2, AR, GATA6, ADAM1, KITLG, SLIT3, FOXL2, FSHR

Identifier: GO:0061458
Parent terms: is a system development
Child terms with annotated genes: male genitalia development (1); reproductive structure development (95)
